# PMC5884424-NIHMS74384-supplement-Supplementary Table 6.Xlsx-Deg MPP Vs GMP up-Unnamed 0

Organism: Homo sapiens
Source: Enrichr library Rummagene signatures
Set type: gene sets mined from supplementary tables of open-access papers
Resource: https://rummagene.com/

Labelled up (79):
ANXA3, AOAH, ARHGAP20, ARHGAP24, BMERB1, BTG2, CAB39L, CALCRL, CCDC149, CD86, CDR2L, CLEC14A, CNTNAP2, CRHBP, CTNNA1, DRC11, ELMO1, EPOR, ETS1, EVA1C, FLT1, FREM1, GATA3, GDPD1, GFOD1,
GSTO2, GULP1, HBB, HBD, HIF3A, HLF, IFI27, IFI27L1, IFI27L2, IL1R1, IQCN, LCA5L, MAGEE1, MARCHF2, MECOM, MEIS1, MGP, MLLT3, MMRN1, MTUS1, MYCT1, MYL9, NFIA, NFIB, NNAT,
NNMT, NR4A1, OXNAD1, PARVA, PCDH9, PIEZO2, PIR, RAPGEF2, RFTN2, RIC3, RIPOR3, S100A16, SAMD4A, SGIP1, SIRT2, SKIL, SLC22A17, SPINT1, STXBP6, SULT1E1, SYTL4, TGFB1I1, TGM2, TPM2, TSC22D2,
TSNAXIP1, ZMYND8, ZNF334, ZNF394

Study: PMC5884424
